STX10 (Homo sapiens): relations recorded in MSigDB transcription factor motif sets

STX10 has its expression controlled by ELK1; GTF2A1; GTF2A2; SRF; YY1.